Arvicanthis somalicus: curated Gene Ontology annotations
Source: UniProt-GOA
Evidence codes: ISS sequence or structural similarity

cytochrome-c oxidase activity (molecular function, GO:0004129)
- MT-CO2 (Cytochrome c oxidase subunit 2): enables, ISS; contributes to, ISS

mitochondrial inner membrane (cellular component, GO:0005743)
- MT-CO2: located in, ISS

respiratory chain complex IV (cellular component, GO:0045277)
- MT-CO2: part of, ISS
